Therapeutic Target Database, clinical trial target

Drugs by highest clinical status
Phase 3: Esonarimod (modulator)


Target: TNF-alpha/IL-1 beta production (TNFA/IL1B produ)
